peptide cross-linking via L-cystine
Arabidopsis thaliana, Gene Ontology annotations

The oxidation of two peptidyl-cysteine residues to form a peptidyl-L-cystine (dicysteine) in which segments of peptide chain are linked by a disulfide bond; the cross-link may be between different or the same peptide chain.

Identifier: GO:0018316
Parent terms: is a peptide cross-linking
Aspect: biological process
Evidence codes: TAS traceable author statement

Genes annotated directly (1):
- CP12-2 (CP12 domain-containing protein 2): acts upstream of or within, TAS PMID:15533878
